Organism: Macaca mulatta
Source: Gene Ontology annotations
Aspect: biological process
Evidence codes: IEA electronic annotation; ISS sequence or structural similarity

Genes annotated directly (2):
- SLC26A3 (solute carrier family 26 member 3): involved in, IEA
- CFTR (CF transmembrane conductance regulator): involved in, IEA; ISS

Further genes annotated to more specific terms (5):
- OCA2 (OCA2 melanosomal transmembrane protein)
- TMEM175 (transmembrane protein 175)
- SLC7A11 (solute carrier family 7 member 11)
- CLN3 (CLN3 lysosomal/endosomal transmembrane protein, battenin)
- SLC45A2 (solute carrier family 45 member 2)

GO term: intracellular pH elevation
Any process that increases the internal pH of a cell, corresponding to a decrease in hydrogen ion concentration.
Identifier: GO:0051454
Synonyms: cell pH elevation; cellular alkalinization; elevation of cellular pH; intracellular alkalinization; pH elevation in cell
Parent terms: is a regulation of intracellular pH
Child terms with annotated genes: lysosomal lumen pH elevation (5)
